Organism: Homo sapiens
Source: Gene Ontology annotations
Aspect: biological process
Evidence codes: ISS sequence or structural similarity

Genes annotated directly (1):
- TCF21 (transcription factor 21): involved in, ISS

GO term: bronchiole development
The biological process whose specific outcome is the progression of a bronchiole from an initial condition to its mature state. This process begins with the formation of the bronchiole and ends with the mature structure. A bronchiole is the first airway branch that no longer contains cartilage; it is a branch of the bronchi.
Identifier: GO:0060435
Parent terms: is a respiratory tube development; part of lung development
